GO term: pantothenate transmembrane transport
Species: Xenopus tropicalis
Database: Gene Ontology annotations
Description: The process in which pantothenate is transported across a membrane. Pantothenate is the anion of pantothenic acid, the amide of beta-alanine and pantoic acid; it is a B complex vitamin that is a constituent of coenzyme A and is distributed ubiquitously in foods.
Identifier: GO:0015887
Synonyms: pantothenate membrane transport; pantothenate transport; vitamin B5 transport
Parent terms: is a monocarboxylic acid transport; is a vitamin transmembrane transport; is a modified amino acid transport; is a carboxylic acid transmembrane transport
Aspect: biological process
Evidence codes: IBA biological aspect of ancestor; IEA electronic annotation

Genes annotated directly (1):
- slc5a6 (solute carrier family 5 (sodium/multivitamin and iodide cotransporter), member 6): acts upstream of or within, IEA | involved in, IBA
